autosomal dominant hypocalcemia 1
Mus musculus, Rat Genome Database disease ontology annotations

An autosomal dominant hypocalcemia disease that has material basis in heterozygous mutation in the calcium sensing receptor gene (CASR) on chromosome 3q21.

Identifier: DOID:0090107
Synonyms: familial hypocalcemia; hypercalciuric hypocalcemia; Hypercalciuric Hypocalcemia, Familial; HYPOC1; hypoparathyroidism, autosomal dominant
Parent terms: is a autosomal dominant hypocalcemia; is a hypoparathyroidism; is a Hypercalciuria
Child terms with annotated genes: Autosomal Dominant Hypocalcemia, with Bartter Syndrome (1)
Evidence codes: IAGP association of genotype and phenotype; ISO sequence orthology

Genes annotated directly (1):
- Casr (calcium-sensing receptor): IAGP from MouseDO; ISO from ClinVar PMID:10077597 | susceptibility, ISO from OMIM
